Organism: Canis lupus familiaris
Source: Gene Ontology annotations
Aspect: biological process
Evidence codes: IEA electronic annotation

Genes annotated directly (2):
- HHEX (hematopoietically expressed homeobox): involved in, IEA
- ABL1 (ABL proto-oncogene 1, non-receptor tyrosine kinase): involved in, IEA

Further genes annotated to more specific terms (10):
BLM HMGB1 HMGB2 MTERF1 TOP1 TOP2A TOP2B TOP3A TOP3B WRN

GO term: DNA conformation change
A cellular process that results in a change in the spatial configuration of a DNA molecule. A conformation change can bend DNA, or alter the, twist, writhe, or linking number of a DNA molecule.
Identifier: GO:0071103
Synonyms: DNA conformation modification
Parent terms: is a chromosome organization
Child terms with annotated genes: DNA topological change (6); DNA geometric change (4)
